# PD233375

Organism: Homo sapiens
Source: Probes & Drugs

Targets (14):
- ALDH1A1 (aldehyde dehydrogenase 1 family member A1): biochemical pActivity 4.55
- KDM4E (lysine demethylase 4E): biochemical pActivity 4.85
- KMT2A (lysine methyltransferase 2A): biochemical pActivity 4.6
- LMNA (lamin A/C): biochemical pActivity 4.75
- MAPT (microtubule associated protein tau): biochemical pActivity 4.85
- MEN1 (menin 1): biochemical pActivity 4.6
- NFKB1 (nuclear factor kappa B subunit 1): biochemical pActivity 5.62
- NFKB2 (nuclear factor kappa B subunit 2): biochemical pActivity 5.62
- NPC1 (NPC intracellular cholesterol transporter 1): biochemical pActivity 6.1
- RAB9A (RAB9A, member RAS oncogene family): biochemical pActivity 6.4
- RELA (RELA proto-oncogene, NF-kB subunit): biochemical pActivity 5.62
- RORC (RAR related orphan receptor C): biochemical pActivity 4.55
- SMN1 (survival of motor neuron 1, telomeric): biochemical pActivity 6.3
- TIMM23 (translocase of inner mitochondrial membrane 23): biochemical pActivity 4.83
